insulin secretion
Homo sapiens, miEAA, miRPathDB GO Biological process mature

microRNAs (10):
- hsa-miR-494-3p
- hsa-miR-576-5p
- hsa-miR-6794-5p
- hsa-miR-187-3p
- hsa-miR-203a-3p
- hsa-miR-4799-5p
- hsa-miR-145-5p
- hsa-miR-4716-3p
- hsa-miR-33a-5p
- hsa-miR-6815-3p
